Organism: Mus musculus
Source: Enrichr library MGI Mammalian Phenotype 2017
Set type: genes associated with a phenotype

Genes (18):
- Col1a1 (collagen, type I, alpha 1)
- Des (desmin)
- Gja5 (gap junction protein, alpha 5)
- Eya3 (EYA transcriptional coactivator and phosphatase 3)
- Scn1a (sodium channel, voltage-gated, type I, alpha)
- Dsp (desmoplakin)
- Gjd3 (gap junction protein, delta 3)
- Vcl (vinculin)
- Cxadr (coxsackie virus and adenovirus receptor)
- Nkx2-5 (NK2 homeobox 5)
- Gja1 (gap junction protein, alpha 1)
- Scn3b (sodium channel, voltage-gated, type III, beta)
- Mir1a-1 (microRNA 1a-1)
- Irx3 (Iroquois related homeobox 3)
- Mir1a-2 (microRNA 1a-2)
- Mylk3 (myosin light chain kinase 3)
- Scn5a (sodium channel, voltage-gated, type V, alpha)
- Kcnq1 (potassium voltage-gated channel, subfamily Q, member 1)

Set: MP:0010508 abnormal heart electrocardiography waveform feature
